# SB-236560

Organism: Homo sapiens
Source: Probes & Drugs

Targets (12):
- CIT (citron rho-interacting serine/threonine kinase): inhibitor; biochemical pActivity 6.78
- CSNK1A1 (casein kinase 1 alpha 1): inhibitor; biochemical pActivity 6.29
- CSNK1D (casein kinase 1 delta): inhibitor; biochemical pActivity 7.38
- CSNK1E (casein kinase 1 epsilon): inhibitor; biochemical pActivity 7.06
- DDR1 (discoidin domain receptor tyrosine kinase 1): inhibitor; biochemical pActivity 6.72
- DDR2 (discoidin domain receptor tyrosine kinase 2): inhibitor; biochemical pActivity 6.25
- MAPK10 (mitogen-activated protein kinase 10): inhibitor; biochemical pActivity 5.94
- MAPK14 (mitogen-activated protein kinase 14): inhibitor; biochemical pActivity 7.3
- MAPK9 (mitogen-activated protein kinase 9): inhibitor; biochemical pActivity 6.47
- MAPKAPK2 (MAPK activated protein kinase 2): inhibitor; biochemical pActivity 7.43
- NLK (nemo like kinase): inhibitor; biochemical pActivity 6.91
- RIPK2 (receptor interacting serine/threonine kinase 2): inhibitor; biochemical pActivity 7.22
